Gene list: blood
Species: Homo sapiens
Database: Enrichr library OMIM Expanded
Set type: genes associated with a disease
Resource: http://www.omim.org/downloads

Genes (113):
CDK1 GNAI2 ICAM4 CSNK2A1 SF GNAS CDX2 NFKB1 CSNK2A2 TSHR ADCY2 CREBBP PPP2CA IQGAP1 CCND1 SLC14A1 AIP FUS NR2F1 HDAC2 ADCY1 RHCE GYPC GNAQ CGA
CEBPA EGFR NHERF1 SLC2A1 PRKACA EP300 CD44 AHR AQP1 VIPR1 RELA DRD2 SEMA7A CTNNB1 CXCR2 BUB1 STAT3 CAV3 OPRD1 RGS18 HNF1A AXIN2 ART4 TSHB GYPA
BSG PTGIR IGF1R GYPB ADORA2A ACKR1 HNF1B B3GALNT1 HSP90AA1 PTPN13 TFAP2A CTBP1 NCOR2 CD55 KPNA2 CAV1 MEN1 GCNT2 DRD1 ERMAP SLC4A1 FOS RHD HNF4A THRA
CD151 POU2F1 AQP3 XG CR1 ACHE GIPC1 CRHR1 SMAD1 C4A PPARA LHCGR JAK1 ARHGEF4 PTPRK AKAP13 KLF1 RGS5 GTF2B ATP1B1 ADRB2 HMGA2 SELE B4GALGT2 PIK3R1
PTPRU PTK2 KEL FUT3 CREB1 JAK2 PLAG1 ABO BCAM APC LHB ARNT ADCY5
